Blood Vessel Congestion MP:0000255
Mus musculus, Enrichr library MGI Mammalian Phenotype Level 4 2024

Set type: genes associated with a phenotype
Resource: http://www.informatics.jax.org/

Genes (18):
Bcar1, Cbs, Col5a2, Edn2, Gbe1, Gys1, Jun, Lrp5, Ndp, Nf1, Phox2b, Pik3ca, Pros1, Setd2, Sos1, Spta1, Th, Tspan12
